Organism: Mus musculus
Source: miEAA, NPInter mature

microRNAs (16):
mmu-miR-129-2-3p, mmu-miR-1954, mmu-miR-19a-3p, mmu-miR-19b-3p, mmu-miR-202-3p, mmu-miR-33-3p, mmu-miR-374b-3p, mmu-miR-411-3p, mmu-miR-455-3p, mmu-miR-465a-3p, mmu-miR-465b-3p, mmu-miR-465c-3p, mmu-miR-470-3p, mmu-miR-5129-3p, mmu-miR-544-3p, mmu-miR-669f-3p

microRNA set: Ube2k
